# autosomal recessive progressive external ophthalmoplegia with mitochondrial DNA deletions 3

Organism: Rattus norvegicus
Source: Rat Genome Database disease ontology annotations
Evidence codes: ISO sequence orthology

A chronic progressive external ophthalmoplegia that has material basis in homozygous or compound heterozygous mutation in TK2 on chromosome 16q21.

Genes annotated directly (1):
- Tk2 (thymidine kinase 2): ISO from OMIM; ISO from ClinVar PMID:12391347

Identifier: DOID:0111523
Synonyms: PEOB3; progressive external ophthalmoplegia, autosomal recessive 3
Parent terms: is a Progressive External Ophthalmoplegia with Mitochondrial DNA Deletions, Autosomal Recessive
